# m2 basal plate

Organism: Mus musculus (genes given as human orthologs)
Source: Harmonizome dataset Allen Brain Atlas Adult Mouse Brain Tissue Gene Expression Profiles
Set type: tissue
Association: gene-tissue associations by differential expression of gene across tissues
Measurement: gene expression by in situ hybridization

High expression (88):
EXD1 SLC37A2 GLTPD2 LRRC61 FAM169A MOS LMLN SLC9B2 CEP43 PLCXD3 PTGER2 KLF11 AWAT2 CETN1 CYP2F1 SLC17A8 DNAH8 WDR75 CGAS MPL CDC6 ALDH1A1 CXCL2 SLC6A3 CLPTM1L
MBOAT1 CHRNA1 EN1 LIX1 FOXA1 TEDDM1 CHRNB3 GCH1 IL33R TEX36 CCDC89 SLC46A2 SLFNL1 NTSR1 SLC18A2 SLC6A4 SPEM1 DDC PMS1 AGTR2 PAX5 SEC24A GUCY2C GPR20 MMP23B
SHD PUF60 RIGI RCE1 TACR3 BBS4 MBD5 BLOC1S6 FAM184A RNF152 CHRNA5 COLGALT2 PDILT KCNS3 KCND3 TMEM154 SNTB2 HTR1A BCAS1 LOC100506944 KIF3A BPNT1 SV2A MSC NTN1
INVS CPA5 MRPL21 PRDX2 ALDH5A1 SLC10A4 HAUS2 SLC4A9 PAFAH1B3 RBPJ APOC4 NPAS1 TPH2

Low expression (129):
CAPG FNDC3B IFI44L POLR2G FGF17 SOCS6 SKA1 SH3TC1 HOXB3 G2E3 COX7A1 LY96 MZF1 IL18RAP PGBDF CEP112 GLIPR2 OR51A7 ARL5B TEX28 GRAP PUS3 CA13 SIRPB1 GPRC5A
GTF2A1 COX18 CLEC4A SACK1E ADAMTS15 DUSP23 S100A13 C1orf210 GZMA RAB3D MCM6 DNAH14 IFT43 SLC16A8 ZDHHC18 ADAMTS20 ISLR2 PLCB2 PRKD3 IRF4 KCNV1 TMEM236 SLC46A1 SYCP1 KLK10
PKP3 RNF20 DDX3Y PLPPR1 STRC C6orf15 ACP3 SP7 HOXD12 TAB2 TNS4 MYH3 CENPI GNRH1 GNA14 CCDC121 C5 TAF12 CIB1 TENT5D PTPRR SAPCD2 GMNC INHBE KRT24
TNIK MGAT4A VEGFC TBX4 IQCF5 FAM228B KRT34 AXIN2 GK FOXC1 CEP57L1 EEF2KMT EFHC1 TP73 GCFC2 SLC39A2 RBM44 PCDHGA4 TEKT3 ADAMDEC1 SSPN TPM3 CFAP54 SLC16A7 TRIM71
LHX6 DUSP18 MAFB ALPI IL5RA DRC5 AP1S2 NPPC LIPN TMEM215 CYSLTR2 EIF2AK1 SMYD5 SERPINB9 GLOD5 TAS2R31 ERAS ADAMTS8 ASXL3 ZNF606 DNAH2 ITGA1 SSMEM1 LPP CCDC122
P2RY1 GM2A GLB1L2 DMRTA1
